Gene list: PMC4669553 F3
Species: Homo sapiens
Database: Enrichr library PFOCR Pathways 2023
Study: PMC4669553
Set type: genes read from a pathway figure of a published paper
Resource: https://pfocr.wikipathways.org/

Genes (10):
GAPDH, GAPDH-PS15, GLS, HPR, LOX, LPA, MYC, NPR1, PC, PCX
